ROS-50
Homo sapiens, Harmonizome dataset Sanger Dependency Map Cancer Cell Line Proteomics

cell line derived from -666 (Catalogue of Somatic Mutations In Cancer)

Link: https://cellmodelpassports.sanger.ac.uk/passports/SIDM00415
Set type: cell line
Association: gene-cell line associations by differential expression of genes across cell lines
Measurement: protein expression by mass spectrometry

Higher abundance (99):
- ABI1 (abl interactor 1)
- ACADM (acyl-CoA dehydrogenase medium chain)
- ACYP2 (acylphosphatase 2)
- ALDH5A1 (aldehyde dehydrogenase 5 family member A1)
- APBB1IP (amyloid beta precursor protein binding family B member 1 interacting protein)
- ARGLU1 (arginine and glutamate rich 1)
- ASNS (asparagine synthetase (glutamine-hydrolyzing))
- BCL2 (BCL2 apoptosis regulator)
- BUD31 (BUD31 spliceosome associated protein)
- CAMK2D (calcium/calmodulin dependent protein kinase II delta)
- CAMKV (CaM kinase like vesicle associated)
- CBFB (core-binding factor subunit beta)
- CCDC88A (coiled-coil and HOOK domain protein 88A)
- CD300E (CD300e molecule)
- CDV3 (CDV3 homolog)
- CNDP2 (carnosine dipeptidase 2)
- CREG1 (cellular repressor of E1A stimulated genes 1)
- CSK (C-terminal Src kinase)
- CYP24A1 (cytochrome P450 family 24 subfamily A member 1)
- DCK (deoxycytidine kinase)
- DCTN6 (dynactin subunit 6)
- DUT (deoxyuridine triphosphatase)
- ELF1 (E74 like ETS transcription factor 1)
- EZR (ezrin)
- FAM107B (family with sequence similarity 107 member B)
- FKBP15 (FKBP prolyl isomerase family member 15)
- FKBP5 (FKBP prolyl isomerase 5)
- FUBP1 (far upstream element binding protein 1)
- GABARAPL2 (GABA type A receptor associated protein like 2)
- GGA2 (golgi associated, gamma adaptin ear containing, ARF binding protein 2)
- GTF2E1 (general transcription factor IIE subunit 1)
- HDDC2 (HD domain containing 2)
- HDHD2 (haloacid dehalogenase like hydrolase domain containing 2)
- HMCES (5-hydroxymethylcytosine binding, ES cell specific)
- ID3 (inhibitor of DNA binding 3)
- IQGAP3 (IQ motif containing GTPase activating protein 3)
- ISG20 (interferon stimulated exonuclease gene 20)
- KCNH1 (potassium voltage-gated channel subfamily H member 1)
- LAP3 (leucine aminopeptidase 3)
- LOC101928236 (uncharacterized LOC101928236)
- LRRK1 (leucine rich repeat kinase 1)
- LSM7 (LSM7 homolog, U6 small nuclear RNA and mRNA degradation associated)
- MAP2K3 (mitogen-activated protein kinase kinase 3)
- MBD2 (methyl-CpG binding domain protein 2)
- METAP2 (methionyl aminopeptidase 2)
- MMP3 (matrix metallopeptidase 3)
- MX1 (MX dynamin like GTPase 1)
- NEK9 (NIMA related kinase 9)
- NFATC2 (nuclear factor of activated T cells 2)
- NFYC (nuclear transcription factor Y subunit gamma)
- NHP2 (NHP2 ribonucleoprotein)
- NIBAN2 (niban apoptosis regulator 2)
- NOP10 (NOP10 ribonucleoprotein)
- NRF1 (nuclear respiratory factor 1)
- OGFR (opioid growth factor receptor)
- OTUD6B (OTU deubiquitinase 6B)
- PCYT1B (phosphate cytidylyltransferase 1B, choline)
- PDCD4 (programmed cell death 4)
- PHGDH (phosphoglycerate dehydrogenase)
- PLEKHF2 (pleckstrin homology and FYVE domain containing 2)
- PSMB9 (proteasome 20S subunit beta 9)
- PSME1 (proteasome activator subunit 1)
- PSPH (phosphoserine phosphatase)
- PTER (phosphotriesterase related)
- PVOP2 (Pelvic organ prolapse, susceptibility to, 2)
- RAD50 (RAD50 double strand break repair protein)
- RAVER1 (ribonucleoprotein, PTB binding 1)
- RPIA (ribose 5-phosphate isomerase A)
- SATB2 (SATB homeobox 2)
- SET (SET nuclear proto-oncogene)
- SF1 (splicing factor 1)
- SH3BGRL (SH3 domain binding glutamate rich protein like)
- SMAD1 (SMAD family member 1)
- SMYD3 (SET and MYND domain containing 3)
- SNRPD3 (small nuclear ribonucleoprotein D3 polypeptide)
- SNU13 (small nuclear ribonucleoprotein 13)
- SORL1 (sortilin related receptor 1)
- SREK1 (splicing regulatory glutamic acid and lysine rich protein 1)
- SRP14 (signal recognition particle 14)
- SRP9 (signal recognition particle 9)
- SSB (small RNA binding exonuclease protection factor La)
- STX7 (syntaxin 7)
- SWAP70 (switching B cell complex subunit SWAP70)
- TAF5 (TATA-box binding protein associated factor 5)
- TBC1D4 (TBC1 domain family member 4)
- TCEA1 (transcription elongation factor A1)
- TCERG1 (transcription elongation regulator 1)
- TERF2 (telomeric repeat binding factor 2)
- TERF2IP (TERF2 interacting protein)
- TPD52 (tumor protein D52)
- TPP2 (tripeptidyl peptidase 2)
- TRMT6 (tRNA methyltransferase 6 non-catalytic subunit)
- UBE2V2 (ubiquitin conjugating enzyme E2 V2)
- VPS4B (vacuolar protein sorting 4 homolog B)
- WASF2 (WASP family member 2)
- WDR6 (WD repeat domain 6)
- ZC3H4 (zinc finger CCCH-type containing 4)
- ZFAND1 (zinc finger AN1-type containing 1)
- ZHX2 (zinc fingers and homeoboxes 2)

Lower abundance (100):
- ABCD3 (ATP binding cassette subfamily D member 3)
- ACADVL (acyl-CoA dehydrogenase very long chain)
- ACOT9 (acyl-CoA thioesterase 9)
- AP2A1 (adaptor related protein complex 2 subunit alpha 1)
- AP2B1 (adaptor related protein complex 2 subunit beta 1)
- AP2S1 (adaptor related protein complex 2 subunit sigma 1)
- ATP1A1 (ATPase Na+/K+ transporting subunit alpha 1)
- ATP2A2 (ATPase sarcoplasmic/endoplasmic reticulum Ca2+ transporting 2)
- ATP2C1 (ATPase secretory pathway Ca2+ transporting 1)
- ATP6V0D1 (ATPase H+ transporting V0 subunit d1)
- BCAP31 (B cell receptor associated protein 31)
- BRD7 (bromodomain containing 7)
- C1D (C1D nuclear receptor corepressor)
- CKAP4 (cytoskeleton associated protein 4)
- CLTC (clathrin heavy chain)
- CORO1C (coronin 1C)
- CS (citrate synthase)
- CSPG4 (chondroitin sulfate proteoglycan 4)
- CTNNA1 (catenin alpha 1)
- CYC1 (cytochrome c1)
- DDOST (dolichyl-diphosphooligosaccharide--protein glycosyltransferase non-catalytic subunit)
- DDX3X (DEAD-box helicase 3 X-linked)
- DNAJC13 (DnaJ heat shock protein family (Hsp40) member C13)
- EMC1 (ER membrane protein complex subunit 1)
- EMC2 (ER membrane protein complex subunit 2)
- EMC7 (ER membrane protein complex subunit 7)
- EPS8L2 (EPS8 signaling adaptor L2)
- ERCC5 (ERCC excision repair 5, endonuclease)
- EXOSC2 (exosome component 2)
- F11R (F11 receptor)
- FAM20B (FAM20B glycosaminoglycan xylosylkinase)
- FASTKD4 (FASTK mitochondrial RNA regulator 4)
- FKBP8 (FKBP prolyl isomerase 8)
- FXR2 (FMR1 autosomal homolog 2)
- GNA11 (G protein subunit alpha 11)
- GNAI1 (G protein subunit alpha i1)
- GPD2 (glycerol-3-phosphate dehydrogenase 2)
- HACL2 (2-hydroxyacyl-CoA lyase 2)
- HEXIM1 (HEXIM P-TEFb complex subunit 1)
- HSD17B7 (hydroxysteroid 17-beta dehydrogenase 7)
- HSP90B1 (heat shock protein 90 beta family member 1)
- HYOU1 (hypoxia up-regulated 1)
- ITK (IL2 inducible T cell kinase)
- LMTK2 (lemur tail kinase 2)
- LOC105371061
- LRRC59 (leucine rich repeat containing 59)
- MAGT1 (magnesium transporter 1)
- MLEC (malectin)
- MMRN1 (multimerin 1)
- MRPS10 (mitochondrial ribosomal protein S10)
- NME6 (NME/NM23 nucleoside diphosphate kinase 6)
- NOTCH2 (notch receptor 2)
- NPTN (neuroplastin)
- OAT (ornithine aminotransferase)
- P4HB (prolyl 4-hydroxylase subunit beta)
- PCYOX1 (prenylcysteine oxidase 1)
- PDPR (pyruvate dehydrogenase phosphatase regulatory subunit)
- PHB1 (prohibitin 1)
- PHB2 (prohibitin 2)
- PHF14 (PHD finger protein 14)
- PLK1 (polo like kinase 1)
- PLOD1 (procollagen-lysine,2-oxoglutarate 5-dioxygenase 1)
- PRPF8 (pre-mRNA processing factor 8)
- RAB10 (RAB10, member RAS oncogene family)
- RAB15 (RAB15, member RAS oncogene family)
- RAB1A (RAB1A, member RAS oncogene family)
- RAB5C (RAB5C, member RAS oncogene family)
- RCN1 (reticulocalbin 1)
- RCN2 (reticulocalbin 2)
- RPN1 (ribophorin I)
- RPN2 (ribophorin II)
- RRBP1 (ribosome binding protein 1)
- SERPINB6 (serpin family B member 6)
- SP3 (Sp3 transcription factor)
- SPTLC2 (serine palmitoyltransferase long chain base subunit 2)
- SSR4 (signal sequence receptor subunit 4)
- STIM1 (stromal interaction molecule 1)
- STT3B (STT3 oligosaccharyltransferase complex catalytic subunit B)
- TCEA3 (transcription elongation factor A3)
- THUMPD3 (THUMP domain 3 tRNA guanosine methyltransferase)
- TM9SF2 (transmembrane 9 superfamily member 2)
- TMED7 (transmembrane p24 trafficking protein 7)
- TMEM245 (transmembrane protein 245)
- TOLLIP (toll interacting protein)
- TOR1AIP1 (torsin 1A interacting protein 1)
- TOR1AIP2 (torsin 1A interacting protein 2)
- TRRAP (transformation/transcription domain associated protein)
- TTI2 (TELO2 interacting protein 2)
- TTYH3 (tweety family member 3)
- TXNDC12 (thioredoxin domain containing 12)
- UGGT1 (UDP-glucose glycoprotein glucosyltransferase 1)
- UQCR10 (ubiquinol-cytochrome c reductase, complex III subunit X)
- UQCRC1 (ubiquinol-cytochrome c reductase core protein 1)
- UQCRC2 (ubiquinol-cytochrome c reductase core protein 2)
- UQCRFS1 (ubiquinol-cytochrome c reductase, Rieske iron-sulfur polypeptide 1)
- UTP6 (UTP6 small subunit processome component)
- YKT6 (YKT6 vesicular SNARE protein)
- ZMPSTE24 (zinc metallopeptidase STE24)
- ZNF185 (zinc finger protein 185 with LIM domain)
- ZNF229 (zinc finger protein 229)
